ocellar triangle
Drosophila melanogaster, FlyBase phenotype annotations (phenotypic class, or the anatomical structure affected)

Region of the integument of the medial part of the vertex of the adult head, where the ocelli are located (Ferris, 1950). It has a smooth surface, in contrast to the surrounding cuticle (Ferris, 1950).

Identifier: FBbt:00004495
Synonyms: interocellar cuticle; IOC; vertical triangle
Parent terms: is a region of integument; part of vertex
Child terms with annotated genes: ocellar bristle (33); interocellar bristle (12); ocellus (54)

Genes whose perturbation gives this phenotype (4):
- CtBP (C-terminal Binding Protein): CtBP<87De-10> (somatic clone - Minute background) PMID:20730908
- fng (fringe): fng<52> PMID:9748163; fng<13> PMID:9748163
- Gug (Grunge): Gug<35> (somatic clone) PMID:16624911
- sbb (scribbler): sbb<6> (somatic clone) PMID:16624911; sbb<Eal17> PMID:16624911

Further genes annotated to more specific terms (75):
ac, mor, Taf1, fs(1)M112, Sb, ck, rdo, Osi19, sno, E(spl)m8-HLH, foi, fu, emc, Egfr, dve, cpw, H, ca, lfl, M(3)80, cni, Pec, trx, Mlf, bw,
Rab6, oml, cutlet, Abd-B, sc, hh, norpA, Hdc, dx, wg, whh, toy, dsh, hid, Gp150, eya, Brd, w, pat, gl, Fas2, N, cora, kar, ci,
pyd, Chi, rdgA, Scn, vn, Dfd, cn, smo, noc, LanA, ot, dwg, Zw10, gro, oc, ptc, Oce, tant, sna, C15, crb, so, ato, Bar, tfd
